Organism: Caenorhabditis elegans
Source: Alliance of Genome Resources disease annotations
Evidence codes: IEA electronic annotation

Associated genes (1):
- plc-4 (Phosphoinositide phospholipase C): implicated via orthology, IEA based on PLCD1 (Hsa)

Disease: nonsyndromic congenital nail disorder 3
A nonsyndromic congenital nail disorder that is characterized by white discoloration of the nails.
Identifier: DOID:0080081
Synonyms: LEUKONYCHIA TOTALIS AND/OR PARTIALIS; NDNC3; PLCD1-RELATED CONDITION
Parent terms: is a autosomal dominant disease; is a autosomal recessive disease; is a nonsyndromic congenital nail disorder; is a Leukonychia Totalis
